Organism: Homo sapiens
Source: DISEASES (Jensen lab), knowledge channel; confidence from 1 to 5

Genes annotated directly: confidence 5, MedlinePlus (5):
ADRB2 COMT HTR2A SLC6A4 TAAR1

Term: ICD10:M79
